Organism: Homo sapiens
Source: DrugCentral

Targets (4):
- CHRNA4 (cholinergic receptor nicotinic alpha 4 subunit): pIC50 4.54; ion channel
- CHRNB2 (cholinergic receptor nicotinic beta 2 subunit): pIC50 4.54; ion channel
- CHRNB4 (cholinergic receptor nicotinic beta 4 subunit): pIC50 4.04; ion channel
- CHRNA6 (cholinergic receptor nicotinic alpha 6 subunit): blocker; pIC50 4.04; ion channel

Compound: hexamethonium
